UNC13D (Homo sapiens): relations recorded in MSigDB transcription factor motif sets

UNC13D has its expression controlled by ATP12A; CDC5L; CEBPD; CEBPG; DBP; ELK1; FOXA1; FOXJ1; FOXO4; GABPA; GABPB2; LMO2; PAX2; POU3F2; SPI1; SREBF1; TCF3; TEAD1; TEF.